Transcription factor: dmrt93B (doublesex-Mab related 93B)
Species: Drosophila melanogaster
Database: TFLink, small- and large-scale evidence

Targets (39):
CG17834 eIF4EHP Mtl mRpL41 CG11357 CG32243 CG12321 RpL34b CG5611 CG8132 sds22 CG18428-RA mask Ype mRpS23 RpL18A tzn MESR4 ph-d-RB Spase22-23 CG8892 CenG1A brm CG3698 Brf
MESR4-RB Ripalpha CG34126 PNPase RpL7 cu Gprk2 Arl1 CG8079 ph-d CG18428 CG34126-RB MED17 CG1662
